microRNA set: ACSM3
Species: Homo sapiens
Database: miEAA, NPInter precursor

microRNAs (2):
- hsa-mir-216b
- hsa-mir-6766
